Set: regulation of lymphocyte apoptotic process
Species: Homo sapiens
Database: Harmonizome dataset GO Biological Process Annotations 2025
Description: Any process that modulates the occurrence or rate of lymphocyte death by apoptotic process. (Gene Ontology, GO_0070228)
Link: http://amigo.geneontology.org/amigo/term/GO:0070228
Set type: biological process
Association: gene-biological process associations from curated gene annotations
Measurement: association by literature curation

Genes (7):
- LGALS3 (galectin 3)
- JAK3 (Janus kinase 3)
- CD274 (CD274 molecule)
- TARP (TCR gamma alternate reading frame protein)
- BTK (Bruton tyrosine kinase)
- BIRC7 (baculoviral IAP repeat containing 7)
- PRKD2 (protein kinase D2)
